# Use of another person's body to communicate

Organism: Homo sapiens
Source: Human Phenotype Ontology gene annotations

Moving another person's hand, body part, or body to communicate a desire, e.g. pushing or pulling someone toward a desired object or placing someone's hand on something.

Genes with this phenotype in their diseases (1):
- KMT5B (lysine methyltransferase 5B): intellectual developmental disorder, autosomal dominant 51 (OMIM:617788, 1/7)

Identifier: HP:4000076
Synonyms: Hand-leading gesture; Hand-taking gestures
Parent terms: is a Abnormal nonverbal communicative behavior
